Organism: Homo sapiens
Source: miEAA, miRPathDB GO Biological process mature

microRNAs (1):
hsa-miR-196a-5p

microRNA set: regulation of Ral protein signal transduction
